Organism: Danio rerio
Source: Gene Ontology annotations
Aspect: biological process
Evidence codes: IBA biological aspect of ancestor

Genes annotated directly (1):
- slc13a5a (solute carrier family 13 member 5a): involved in, IBA

GO term: fumarate transport
The directed movement of fumarate into, out of or within a cell, or between cells, by means of some agent such as a transporter or pore.
Identifier: GO:0015741
Parent terms: is a C4-dicarboxylate transport
